# PD128664

Organism: Homo sapiens
Source: Probes & Drugs

Targets (11):
- HDAC10 (histone deacetylase 10): biochemical pActivity 8.74
- HDAC3 (histone deacetylase 3): biochemical pActivity 8.74
- HDAC7 (histone deacetylase 7): biochemical pActivity 8.74
- HDAC4 (histone deacetylase 4): biochemical pActivity 8.74
- HDAC6 (histone deacetylase 6): biochemical pActivity 8.74
- HDAC2 (histone deacetylase 2): biochemical pActivity 8.74
- HDAC9 (histone deacetylase 9): biochemical pActivity 8.74
- HDAC1 (histone deacetylase 1): biochemical pActivity 8.74
- HDAC8 (histone deacetylase 8): biochemical pActivity 8.74
- HDAC5 (histone deacetylase 5): biochemical pActivity 8.74
- HDAC11 (histone deacetylase 11): biochemical pActivity 8.74
